Organism: Rattus norvegicus
Source: Gene Ontology annotations
Aspect: molecular function
Evidence codes: IBA biological aspect of ancestor; IDA direct assay; IEA electronic annotation; ISO sequence orthology; ISS sequence or structural similarity

Genes annotated directly (6):
- Slc13a3 (solute carrier family 13 member 3): enables, IDA PMID:10992006; IDA PMID:15836629
- Slc1a1 (solute carrier family 1 member 1): enables, ISO
- Slc1a4 (solute carrier family 1 member 4): enables, IEA; ISO
- Slc1a5 (solute carrier family 1 member 5): enables, IDA PMID:14622120; IBA; ISO
- Slc1a6 (solute carrier family 1 member 6): enables, ISS; ISO
- Ucp2 (uncoupling protein 2): enables, ISS; IEA; ISO

Genes annotated directly: enables, IBA (4):
- Slc25a12 (solute carrier family 25 member 12)
- Slc25a13 (solute carrier family 25 member 13)
- Slc25a18 (solute carrier family 25 member 18)
- Slc25a22 (solute carrier family 25 member 22)

GO term: L-aspartate transmembrane transporter activity
Enables the transfer of L-aspartate from one side of a membrane to the other. L-aspartate is the anion derived from aspartic acid.
Identifier: GO:0015183
Parent terms: is a acidic amino acid transmembrane transporter activity; is a L-amino acid transmembrane transporter activity; is a C4-dicarboxylate transmembrane transporter activity
Child terms with annotated genes: aspartate:glutamate, proton antiporter activity (2)
